Gene set: akap13
Organism: Homo sapiens
Source: Harmonizome dataset GeneRIF Biological Term Annotations
Set type: biological term
Association: gene-biological term associations from literature-supported statements describing functions of genes
Measurement: association by literature curation
A kinase (PRKA) anchor protein 13. The A-kinase anchor proteins (AKAPs) are a group of structurally diverse proteins which have the common function of binding to the regulatory subunit of protein kinase A (PKA) and confining the holoenzyme to discrete locations within the cell. This gene encodes a member of the AKAP family. Alternative splicing of this gene results in multiple transcript variants encoding different isoforms containing c-terminal dbl oncogene homology (DH) and pleckstrin homology (PH) domains. The DH domain is associated with guanine nucleotide exchange activation for the Rho/Rac family of small GTP binding proteins, resulting in the conversion of the inactive GTPase to the active form capable of transducing signals. The PH domain has multiple functions. Therefore, these isoforms function as scaffolding proteins to coordinate a Rho signaling pathway, function as protein kinase A-anchoring proteins and, in addition, enhance ligand-dependent activity of estrogen receptors alpha and beta. [provided by RefSeq, Jul 2012] (NCBI Entrez Gene Database, 11214)

Genes (7):
AKAP13, APTX, HSPB6, NFKB1, RASGRP1, TGM2, TLR2
